GO term: insulin receptor activity
Species: Xenopus tropicalis
Database: Gene Ontology annotations
Description: Combining with insulin receptor ligand and transmitting the signal across the plasma membrane to initiate a change in cell activity.
Identifier: GO:0005009
Synonyms: insulin-activated receptor activity
Parent terms: is a transmembrane receptor protein tyrosine kinase activity; is a protein-hormone receptor activity
Aspect: molecular function
Evidence codes: IBA biological aspect of ancestor; IEA electronic annotation

Genes annotated directly (3):
- igf1r (insulin like growth factor 1 receptor): enables, IBA
- insr (insulin receptor): enables, IEA; IBA
- insrr (insulin receptor related receptor): enables, IBA
